JNK-interacting protein 1 peptide (pepJIP1)
Therapeutic Target Database, patented-recorded target

Gene: MAPK8IP1
Synonyms: PRKM8IP; Mitogen-activated protein kinase 8-interacting protein 1; JNK-interacting protein 1; JNK MAP kinase scaffold protein 1; JIP1; JIP-1; Islet-brain 1; IB1; IB-1; C-Jun-amino-terminal kinase-interacting protein 1
Function: Required for JNK activation in response to excitotoxic stress. Cytoplasmic MAPK8IP1 causes inhibition of JNK-regulated activity by retaining JNK in the cytoplasm and inhibiting JNK phosphorylation of c-Jun. May also participate in ApoER2-specific reelin signaling. Directly, or indirectly, regulates GLUT2 gene expression and beta-cell function. Appears to have a role in cell signaling in mature and developing nerve terminals. May function as a regulator of vesicle transport, through interactions with the JNK-signaling components and motor proteins. Functions as an anti-apoptotic protein and whose level seems to influence the beta-cell death or survival response. Acts as a scaffold protein that coordinates with SH3RF1 in organizing different components of the JNK pathway, including RAC1 or RAC2, MAP3K11/MLK3 or MAP3K7/TAK1, MAP2K7/MKK7, MAPK8/JNK1 and/or MAPK9/JNK2 into a functional multiprotein complex to ensure the effective activation of the JNK signaling pathway. Regulates the activation of MAPK8/JNK1 and differentiation of CD8(+) T-cells. The JNK-interacting protein (JIP) group of scaffold proteins selectively mediates JNK signaling by aggregating specific components of the MAPK cascade to form a functional JNK signaling module.

Drugs by highest clinical status
Patented: PMID25991433-Compound-N1 (inhibitor)
